fatty acid catabolic process
Homo sapiens, Harmonizome dataset GO Biological Process Annotations 2023

The chemical reactions and pathways resulting in the breakdown of a fatty acid, any of the aliphatic monocarboxylic acids that can be liberated by hydrolysis from naturally occurring fats and oils. Fatty acids are predominantly straight-chain acids of 4 to 24 carbon atoms, which may be saturated or unsaturated; branched fatty acids and hydroxy fatty acids also occur, and very long chain acids of over 30 carbons are found in waxes. (Gene Ontology, GO_0009062)

Link: http://amigo.geneontology.org/amigo/term/GO_0009062
Set type: biological process
Association: gene-biological process associations from curated gene annotations
Measurement: association by literature curation

Genes (62):
- DECR1 (2,4-dienoyl-CoA reductase 1)
- NUDT8 (nudix hydrolase 8)
- ACAD10 (acyl-CoA dehydrogenase family member 10)
- ECHDC2 (enoyl-CoA hydratase domain containing 2)
- MTLN (mitoregulin)
- HAO2 (hydroxyacid oxidase 2)
- ECI1 (enoyl-CoA delta isomerase 1)
- ABCD1 (ATP binding cassette subfamily D member 1)
- MCAT (malonyl-CoA-acyl carrier protein transacylase)
- HAO1 (hydroxyacid oxidase 1)
- AIG1 (androgen induced 1)
- GLYATL2 (glycine-N-acyltransferase like 2)
- ECHS1 (enoyl-CoA hydratase, short chain 1)
- ABCD2 (ATP binding cassette subfamily D member 2)
- ACADS (acyl-CoA dehydrogenase short chain)
- PEX13 (peroxisomal biogenesis factor 13)
- ACADL (acyl-CoA dehydrogenase long chain)
- ACADM (acyl-CoA dehydrogenase medium chain)
- ECHDC1 (ethylmalonyl-CoA decarboxylase 1)
- ACAT1 (acetyl-CoA acetyltransferase 1)
- ABCD4 (ATP binding cassette subfamily D member 4)
- ACAD11 (acyl-CoA dehydrogenase family member 11)
- FAAH (fatty acid amide hydrolase)
- PPARD (peroxisome proliferator activated receptor delta)
- PEX2 (peroxisomal biogenesis factor 2)
- ABHD3 (abhydrolase domain containing 3, phospholipase)
- HACL2 (2-hydroxyacyl-CoA lyase 2)
- HADHA (hydroxyacyl-CoA dehydrogenase trifunctional multienzyme complex subunit alpha)
- AUH (AU RNA binding methylglutaconyl-CoA hydratase)
- HSD17B4 (hydroxysteroid 17-beta dehydrogenase 4)
- SLC25A17 (solute carrier family 25 member 17)
- EHHADH (enoyl-CoA hydratase and 3-hydroxyacyl CoA dehydrogenase)
- SLC27A4 (solute carrier family 27 member 4)
- PCCB (propionyl-CoA carboxylase subunit beta)
- ADTRP (androgen dependent TFPI regulating protein)
- LPIN2 (lipin 2)
- HSD17B10 (hydroxysteroid 17-beta dehydrogenase 10)
- CPT2 (carnitine palmitoyltransferase 2)
- PHYH (phytanoyl-CoA 2-hydroxylase)
- NUDT19 (nudix hydrolase 19)
- ABHD2 (abhydrolase domain containing 2, acylglycerol lipase)
- HACL1 (2-hydroxyacyl-CoA lyase 1)
- LPIN3 (lipin 3)
- BDH2 (3-hydroxybutyrate dehydrogenase 2)
- ACOX1 (acyl-CoA oxidase 1)
- ACOT8 (acyl-CoA thioesterase 8)
- PLA2G15 (phospholipase A2 group XV)
- ADIPOQ (adiponectin, C1Q and collagen domain containing)
- CROT (carnitine O-octanoyltransferase)
- ECI2 (enoyl-CoA delta isomerase 2)
- SCP2 (sterol carrier protein 2)
- ACAA2 (acetyl-CoA acyltransferase 2)
- SLC27A2 (solute carrier family 27 member 2)
- ACAT2 (acetyl-CoA acetyltransferase 2)
- ABCD3 (ATP binding cassette subfamily D member 3)
- HADHB (hydroxyacyl-CoA dehydrogenase trifunctional multienzyme complex subunit beta)
- NUDT7 (nudix hydrolase 7)
- PCCA (propionyl-CoA carboxylase subunit alpha)
- MCEE (methylmalonyl-CoA epimerase)
- LPIN1 (lipin 1)
- ACAA1 (acetyl-CoA acyltransferase 1)
- ABHD1 (abhydrolase domain containing 1)
